MIF
Homo sapiens, miEAA, NPInter mature

microRNAs (8):
- hsa-miR-629-3p
- hsa-miR-548g-3p
- hsa-miR-593-3p
- hsa-miR-1537-3p
- hsa-miR-769-3p
- hsa-miR-451a
- hsa-miR-2277-3p
- hsa-miR-744-3p
